Organism: Homo sapiens
Source: Probes & Drugs

Targets (75):
- AAK1 (AP2 associated kinase 1): inhibitor; biochemical pActivity 6.34
- ABL1 (ABL proto-oncogene 1, non-receptor tyrosine kinase): inhibitor; biochemical pActivity 7.08
- ABL2 (ABL proto-oncogene 2, non-receptor tyrosine kinase): inhibitor; biochemical pActivity 8.11
- ATM (ATM serine/threonine kinase): inhibitor; biochemical pActivity 7.11
- ATR (ATR checkpoint kinase): inhibitor; biochemical pActivity 6.57
- AURKA (aurora kinase A): inhibitor; biochemical pActivity 6.33
- AURKB (aurora kinase B): inhibitor; biochemical pActivity 6.34
- AXL (AXL receptor tyrosine kinase): inhibitor; biochemical pActivity 5.77
- BCR (BCR activator of RhoGEF and GTPase): inhibitor; biochemical pActivity 6.62
- BMP2K (BMP2 inducible kinase): inhibitor; biochemical pActivity 5.91
- BTK (Bruton tyrosine kinase): inhibitor; biochemical pActivity 7.09
- CAMKK2 (calcium/calmodulin dependent protein kinase kinase 2): inhibitor; biochemical pActivity 5.85
- CDK7 (cyclin dependent kinase 7): inhibitor; biochemical pActivity 6.85
- CHEK1 (checkpoint kinase 1): inhibitor; biochemical pActivity 5.97
- CLK1 (CDC like kinase 1): inhibitor; biochemical pActivity 6.96
- CLK2 (CDC like kinase 2): inhibitor; biochemical pActivity 6.36
- CLK4 (CDC like kinase 4): inhibitor; biochemical pActivity 6.47
- CSK (C-terminal Src kinase): inhibitor; biochemical pActivity 6.34
- CSNK2A1 (casein kinase 2 alpha 1): inhibitor; biochemical pActivity 6.17
- CSNK2A2 (casein kinase 2 alpha 2): inhibitor; biochemical pActivity 6.17
- CSNK2A3 (casein kinase 2 alpha 3): inhibitor; biochemical pActivity 6.17
- EPHA1 (EPH receptor A1): inhibitor; biochemical pActivity 6.55
- EPHA2 (EPH receptor A2): inhibitor; biochemical pActivity 7.19
- EPHA4 (EPH receptor A4): inhibitor; biochemical pActivity 7.04
- EPHA5 (EPH receptor A5): inhibitor; biochemical pActivity 6.79
- EPHB1 (EPH receptor B1): inhibitor; biochemical pActivity 7.22
- EPHB2 (EPH receptor B2): inhibitor; biochemical pActivity 6.87
- EPHB3 (EPH receptor B3): inhibitor; biochemical pActivity 5.86
- EPHB4 (EPH receptor B4): inhibitor; biochemical pActivity 6.99
- EPHB6 (EPH receptor B6): inhibitor; biochemical pActivity 5.79
- ERCC2 (ERCC excision repair 2, TFIIH core complex helicase subunit): inhibitor; biochemical pActivity 6.88
- FER (FER tyrosine kinase): inhibitor; biochemical pActivity 6.89
- FLT4 (fms related receptor tyrosine kinase 4): inhibitor; biochemical pActivity 5.87
- FRK (fyn related Src family tyrosine kinase): inhibitor; biochemical pActivity 6.52
- FYN (FYN proto-oncogene, Src family tyrosine kinase): inhibitor; biochemical pActivity 6.83
- GAK (cyclin G associated kinase): inhibitor; biochemical pActivity 7.04
- GSK3A (glycogen synthase kinase 3 alpha): inhibitor; biochemical pActivity 6.71
- GSK3B (glycogen synthase kinase 3 beta): inhibitor; biochemical pActivity 6.62
- HCK (HCK proto-oncogene, Src family tyrosine kinase): inhibitor; biochemical pActivity 6.5
- JAK2 (Janus kinase 2): inhibitor; biochemical pActivity 6.88
- LATS1 (large tumor suppressor kinase 1): inhibitor; biochemical pActivity 5.74
- LCK (LCK proto-oncogene, Src family tyrosine kinase): inhibitor; biochemical pActivity 6.9
- LYN (LYN proto-oncogene, Src family tyrosine kinase): inhibitor; biochemical pActivity 6.77
- MARK4 (microtubule affinity regulating kinase 4): inhibitor; biochemical pActivity 5.92
- MELK (maternal embryonic leucine zipper kinase): inhibitor; biochemical pActivity 5.75
- MTOR (mechanistic target of rapamycin kinase): inhibitor; biochemical pActivity 6.77
- NUAK1 (NUAK family kinase 1): inhibitor; biochemical pActivity 6.47
- PAK4 (p21 (RAC1) activated kinase 4): inhibitor; biochemical pActivity 6.35
- PAK6 (p21 (RAC1) activated kinase 6): inhibitor; biochemical pActivity 5.98
- PHKG2 (phosphorylase kinase catalytic subunit gamma 2): inhibitor; biochemical pActivity 5.78
- PKN1 (protein kinase N1): inhibitor; biochemical pActivity 5.66
- PKN3 (protein kinase N3): inhibitor; biochemical pActivity 6.03
- PLK4 (polo like kinase 4): inhibitor; biochemical pActivity 6.09
- PRKAA1 (protein kinase AMP-activated catalytic subunit alpha 1): inhibitor; biochemical pActivity 6.74
- PRKAA2 (protein kinase AMP-activated catalytic subunit alpha 2): inhibitor; biochemical pActivity 6.21
- PRKAG1 (protein kinase AMP-activated non-catalytic subunit gamma 1): inhibitor; biochemical pActivity 6.96
- PRKAG2 (protein kinase AMP-activated non-catalytic subunit gamma 2): inhibitor; biochemical pActivity 7.07
- PRKCQ (protein kinase C theta): inhibitor; biochemical pActivity 5.73
- PRKDC (protein kinase, DNA-activated, catalytic subunit): inhibitor; biochemical pActivity 6.22
- PRKX (protein kinase cAMP-dependent X-linked catalytic subunit): inhibitor; biochemical pActivity 6.14
- PTK2 (protein tyrosine kinase 2): inhibitor; biochemical pActivity 6.96
- PTK2B (protein tyrosine kinase 2 beta): inhibitor; biochemical pActivity 6.78
- PTK6 (protein tyrosine kinase 6): inhibitor; biochemical pActivity 6.05
- RET (ret proto-oncogene): inhibitor; biochemical pActivity 6.43
- RIPK2 (receptor interacting serine/threonine kinase 2): inhibitor; biochemical pActivity 6.34
- RPS6KA3 (ribosomal protein S6 kinase A3): inhibitor; biochemical pActivity 5.78
- RPS6KA4 (ribosomal protein S6 kinase A4): inhibitor; biochemical pActivity 5.77
- RPS6KA6 (ribosomal protein S6 kinase A6): inhibitor; biochemical pActivity 7.0
- SIK2 (salt inducible kinase 2): inhibitor; biochemical pActivity 6.54
- SRC (SRC proto-oncogene, non-receptor tyrosine kinase): inhibitor; biochemical pActivity 7.04
- STK10 (serine/threonine kinase 10): inhibitor; biochemical pActivity 5.77
- TNK1 (tyrosine kinase non receptor 1): inhibitor; biochemical pActivity 7.6
- TNK2 (tyrosine kinase non receptor 2): inhibitor; biochemical pActivity 7.11
- ULK1 (unc-51 like autophagy activating kinase 1): inhibitor; biochemical pActivity 5.78
- YES1 (YES proto-oncogene 1, Src family tyrosine kinase): inhibitor; biochemical pActivity 6.99

Compound: GSK175726A
